# rough endoplasmic reticulum lumen

Organism: Gallus gallus
Source: Gene Ontology annotations
Aspect: cellular component
Evidence codes: IBA biological aspect of ancestor; IEA electronic annotation

The volume enclosed by the membranes of the rough endoplasmic reticulum.

Genes annotated directly (1):
- LRPAP1 (LDL receptor related protein associated protein 1): is active in, IBA | located in, IEA

Identifier: GO:0048237
Synonyms: RER lumen; rough ER lumen
Parent terms: is a endoplasmic reticulum lumen; part of rough endoplasmic reticulum
